ZNF235 (zinc finger protein 235)
Homo sapiens, ChEA3 tissue library, osteoblast

Content: genes co-expressed with the factor in samples of this tissue

Co-expressed genes (300):
RNF217, HECTD2, ZNF181, DAAM1, ZBTB10, ATAD1, ZNF781, ZNF624, FEM1B, ZNF420, TRIM13, ZNF260, FAM135A, RNF180, SEPSECS, GPBP1L1, DCAF10, CAPN7, ATF6, B3GALNT2, SCAF11, ZNF570, FBXO3, ZNF566, CSPP1,
ZNF322, CATSPERE, ZNF615, RALGAPA1, ZNF112, GAB1, ZNF529, ZRANB1, ZNF197, TMCC1, ZNF45, TBC1D12, ATF2, LPAR6, ZMYM5, ZNF776, TMEM106B, DOP1A, MATCAP2, VPS50, ZNF549, ZNF329, ZNF84, INPP4A, RNF19A,
SRGAP2C, FSTL1, HMCN1, ZNF623, CCDC126, FBXW11, DNAJB14, BMPR1A, ZNF91, ATAD2B, TNKS2, UBR2, ZNF33A, DCUN1D1, NF1, TBCEL, NAA30, USP42, HELZ, SNRK, VPS13A, RNF103, MRPS31P5, ARMC8, AHR,
JMY, SENP6, ZNF134, CALCRL, IL1RAP, CLDN18, ZNF81, RHOT1, TPD52L1, NCKAP1, ZNF287, ANKRD50, TTBK2, CDC42BPA, SYDE2, ZMYM2, LRRC49, C1orf198, RAB11FIP1, SGMS1, CHST15, CDK13, RNF41, CMTM4, RANBP17,
ZNF613, RIC1, PARG, C19orf12, RB1CC1, ZNF354A, UBN2, ZNF836, WDR11, RIMOC1, ZKSCAN7, FRS2, TANK, ZSCAN21, HYCC2, GSK3B, DICER1, PTPN4, ZNF641, DYM, ZKSCAN8, EPS15, RESF1, MIA3, EDIL3,
ZMAT3, RABGAP1, SERAC1, GPATCH2L, RAB33B, SOS2, ZNF234, KIDINS220, MBTD1, PLA2G12A, DPY19L4, RAVER2, KBTBD7, DAPK1, SEL1L, RCOR3, ZNF227, ZNF154, TRAPPC11, ZNF800, SHPRH, PHF20L1, ZFYVE16, ZNF354C, ZBTB5,
TGFB2, ZNF614, BCLAF3, PCDHB14, ZNF548, FAM185A, SIKE1, RNF13, SNX13, ODR4, ETFDH, PCDHB15, N4BP2L2, PUM1, FBN1, PPM1H, CPE, PCDHB13, MICU3, CARF, LAMA5, RP11-701H24.9, TTC39B, PLEKHA8, RP11-64D22.1,
ZNF436, ZNF737, REEP3, VPS13B, RRAGB, PRSS23, PLXDC2, RAB11FIP1P1, ZNF708, EPC1, ZDHHC17, SPAST, LRIG3, THBS3, PCDHB11, ZNF780B, KRABD2, TRIM4, PLEKHM3, DPP8, ZNF461, NALCN, KIAA0232, SLC38A2, ADAMTS10,
SPIN3, COG3, METTL14, RALGAPB, FAM13B, DCAF17, PRSS35, KMT5B, CCPG1, HMBOX1, GNAQ, ZNF638, MPDZ, OLFML2B, MED13, APPBP2, IARS1, CLCC1, CDC37L1, ZNF254, PMS1, AGL, TMEM184C, ABHD13, PIEZO2,
KCNT2, LCA5, BRD10, PDZD8, ADGRL1, ETNK1, TRIM62, PPM1A, TGFBR1, FNBP1, RP11-295P9.13, FAT4, JMJD1C, ZNF248, KLHL28, PCDHGA10, KRTAP5-2, LAMB1, EXD2, GATAD1, SCYL3, SKIC3, RCBTB2, RAB30, BBX,
WASHC4, LATS1, ZNF879, TSTD2, ZNF786, FHL1, ZNF140, PSEN1, ZBTB37, LPGAT1, ETAA1, COG5, SMAD4, ZNF491, TTC14, ANKIB1, NHLRC2, RBM48, ZNF655, LPP, ARHGEF12, PLEKHA1, PTAR1, CLIP4, ASPN,
NUFIP2, VMP1, SLC30A4, ZBTB11, VWA8, CALHM5, EOGT, ZYG11B, ZNF418, SS18, IDE, TRPC1, DBT, POLI, ZNF17, GULP1, SSPN, ATP11B, RC3H2, VCAN, PTPRK, MARCHF1, GOLM2, CUL5, NPY6RP
